# SUZ12 (part 2 of 3)

Organism: Homo sapiens
Source: Harmonizome dataset ENCODE Transcription Factor Targets
Set type: transcription factor
Association: target gene-transcription factor associations by binding of transcription factor near transcription start site of gene
Measurement: transcription factor DNA-binding by ChIP-seq

SUZ12 polycomb repressive complex 2 subunit. This zinc finger gene has been identified at the breakpoints of a recurrent chromosomal translocation reported in endometrial stromal sarcoma. Recombination of these breakpoints results in the fusion of this gene and JAZF1. The protein encoded by this gene contains a zinc finger domain in the C terminus of the coding region. [provided by RefSeq, Jul 2009] (NCBI Entrez Gene Database, 23512)

Genes, continued:
FAS, HNRNPK, DLX2, ENTPD5, IGSF10, AGK, MKKS, SVIP, PRICKLE3, LOC646626, CMTM8, TSEN54, SHD, CDR2, C14orf39, KY, SYNE1, ITGAV, SLC4A4, ZNF785, ING5, SPATA20, SEMA5B, ATP6V1F, PLIN4,
SCNN1B, COX18, MIR4492, SYNGR3, RANGAP1, IMP4, RALA, SCD, PAPPA, LOC286083, STX1B, NPPA-AS1, CYB5R3, EPAS1, MIR3188, SVOP, POLR3G, LOC100630918, FTCD, LINGO1, ECE1, PLBD1, SNORD49B, PPP2R5A, CEP131,
ROBO3, PTPRJ, PITX3, CCDC7, FAM133B, NMRK1, CCNK, DLAT, AMN, PCDH19, FGF5, TBC1D1, CLCF1, PRKCH, MFAP3L, SEC14L6, CRH, NOL4, ZNF660, VPS8, INSRR, UPK3B, PTPN21, RMC1, ADAM1A,
KIAA1143, MB21D2, ARMH3, KMT2A, CLASP1, P2RX6, HLCS, ELAPOR1, ID4, NKX1-2, DOK5, TUBB4B, GRM2, RBM10, GADD45G, PJA2, ABCC3, CCDC83, SCN9A, HOXC11, HOOK1, QTRT1, PKP2, NPM1, TAB1,
RNF187, PXT1, LOC653486, LOC100507600, RETREG3, PCYT2, CASP7, LBH, ZNF829, ASTN2, KRTAP25-1, GRIN3B, ANK1, KCTD3, RB1, HNRNPUL2, SLC45A2, ZNF160, TRPM4, SERF2, ME1, CXCR4, MAGI3, ALX3, TMEM185B,
KLF15, HAGH, PCSK5, MUC20, LMO3, PAGR1, WDR18, SRXN1, PHYHIPL, CYP2A13, SMPDL3A, SMPD3, PTH2R, FAM120B, KRTAP10-4, SLC2A4RG, CEMIP, HS6ST3, GPAT4, CDC73, NCBP1, ZFAND6, PIGC, PAG1, MBOAT1,
SNORA80A, FBXL14, HPCA, TICAM2, NEURL3, COL4A4, RNF138P1, MIR3180-5, DCAF4, ARFGAP2, ZNF513, MTNAP1, SRPK1, ADARB2, GANAB, UBA6, TMEM266, VEPH1, MTPAP, HNRNPA2B1, JMY, IQGAP2, PEX13, ALOXE3, SLC30A4,
NAA16, INSYN1, SLC33A2, IFIT5, KDM1B, CLEC14A, TNFSF12, CKS1B, COA3, KLF10, RECQL4, DNAJC3, TSPAN31, SNORD36B, ANXA11, FLNC, BBX, DCAF6, BHLHE40, LYPLA2, GABPA, BIVM, LCNL1, WDR7, KRT75,
ANKRD31, LRRC71, STAT3, LINC00159, PRKD1, CLINT1, LINC02870, GUCA2B, ACTL10, RNF103, POLG2, KRT16, NPPB, SINHCAF, DDX19A, THOC6, GEMIN7, KCNJ6, CACNB2, LINC00273, CDK8, LANCL3, ELOA2, RPAP2, MTNR1B,
RAB39A, SDHB, ANKS1A, FLT3, RPL32, GP1BB, AMFR, MIR147B, TMSB4X, KRT86, KLF14, TCAF1, HAL, ASS1, XKR6, UFM1, SLC8A2, HBQ1, GLS, TMEM41B, FLYWCH2, TTI2, ARID4B, RAN, ESAM,
PRMT6, DOK7, MIR3154, TPM1, DUOX2, RGS17, LOC554223, MARCHF11, XRN2, METAP1, GRIN2A, TESK1, AFTPH, TSPAN1, PRODH2, TCL1B, CDKL2, PRRT2, TMEM208, MRPL52, EID2, NUP133, AP3B2, GALNT3, ANP32A,
HDDC3, PPIL6, ARHGEF7, HS6ST1, EPB41L3, EYA3, RAB4B, ELAC1, MYCL, FGFR1, HCFC1R1, PAFAH1B3, SIRPA, GNG2, CDON, SCRT1, SPAG5, CNNM1, ACE, RAVER1, PPP1CC, APBB1IP, REEP1, PELI2, MKI67,
BTBD17, PERP, HMMR, MIR636, TIMCC, MTFR1L, AAMDC, ZNF792, SMIM13, OCA2, MNX1, FRAT2, HOXC8, TP53TG1, PCDHAC2, ADCK2, CCDC120, STARD7, SERINC3, CARD9, MYL12A, PTPRD, SNORD83B, RAB10, LGALS17A,
TRAPPC3L, TMEM171, HFE, SLCO5A1, MEDAG, FBXL13, CDX4, VDAC1, C11orf91, CORO7-PAM16, MIR19A, HSPA9, MXD1, SCUBE3, ZNF385B, HCG4, RGS7, SLC6A20, SFMBT1, TARS3, CDH6, TBKBP1, CCNB2, SRP68, C2CD4B,
CDC20B, MATN2, PALD1, TFAP2C, DCC, ARHGAP5, OGFRL1, STYX, MIS18BP1, LOC100132356, PXDN, IFITM10, CSRP2, CDKL3, EGR1, MPO, CD63, MTMR6, MET, PNPLA6, CORO7, CEP152, MRI1, LYPD3, TMEM87B,
ABCB8, LIG1, SLFN12L, PHYHIP, TRIM28, SLC35F2, KCNA7, ANKRD34C, PDE6B, BCRP2, TNFAIP8, BBOF1, FASTKD3, GPD2, CEBPD, HNRNPA1P10, INHA, MTIF3, STMN1, LRPPRC, RBM24, TM7SF2, DMRTA1, RNF212, OXTR,
GPT2, DLX6, DCBLD2, SRA1, TTTY15, GCFC2, METTL25, FLJ42351, NUSAP1, UGGT2, SPATA17, STAG2, CCRL2, PIGL, UQCR11, STK4, FAIM, CHRNA5, AADAT, CCDC117, LINC00092, NFIL3, ABCA3, ZNF837, ZNF438,
LRAT, EIF3L, CCDC110, PRPF4, FUBP1, BICDL1, RUNDC3B, NCAPD2, PRLHR, PPM1E, SMARCD3, PRR35, ERCC6, GCC2, AGPAT2, ANKH, PAICS, PCYOX1, SIX2, BMP7, DNAJC6, LOC728752, AFF1, ZBTB1, CDK5RAP3,
PON1, ASAP1, TTL, MBTPS1, LOC100131691, FANCM, NOTUM, BBC3, LEPROTL1, SLC7A2, PTENP1, OR14I1, TARBP2, INTS7, TTLL2, MRPL20, ADGRL1, MEX3B, ADAMTS12, CD2AP, IGSF3, PIANP, RBM8A, LOC729506, CHEK2,
RNF207, EPB41L2, MLLT6, PROSER2, CORIN, EPHA10, C10orf71, METTL1, VRTN, RPS10-NUDT3, FLVCR1-DT, ANP32B, PAAF1, TBC1D8, OXR1, GCKR, LOC285626, CRYGN, NUAK2, MLLT10, DUSP15, APOC1, DDX21, UPF3A, DSTN,
ATOH8, C8orf58, RBL2, TAF13, TMEFF1, UBE2N, MASTL, MSL2, JADE1, TRIM71, PLEKHG6, GRP, LRSAM1, COMMD3, FBXO48, PIBF1, ANO2, MFSD2A, FOXN3, RBP3, CCDC159, SCAF1, CLGN, EHMT1, MAVS,
CFAP97, ZFYVE28, MFNG, CHIC2, PLRG1, CUTA, STX11, SLC66A2, PLAGL1, LINC02381, TUT4, LENG8, NTRK2, GPRC5C, ZNF252P-AS1, CDH7, RIIAD1, SGMS2, NR2E1, EWSR1, HOXC9, LINC00189, CDCA8, LDAF1, TMPO,
ZBTB48, SIAH2, HTR6, MAPK4, SLC66A1, SPOCK3, MIR656, CDKL5, ERLIN2, LOC286190, FLJ36777, SLC4A11, ROCK1, RGL3, CHN1, C19orf73, HTRA3, ZNF589, COPG2, ITPR1, HEBP2, DNAJB12, USP37, ADSS1, LOC729970,
PDGFC, TRAPPC2, RRP7BP, HPS6, HBZ, DDX59, GPR149, SGSM2, LHFPL4, TIFA, TMEM175, SHROOM1, CMTM4, KMT5B, DOCK3, RAI2, TNFRSF10A-DT, CYBC1, DUOXA2, SDF2L1, MAPT, MGLL, SLC9A3-OT1, RP2, OSBPL6,
SH3RF1, ITPKA, MMD2, MIR4277, EMG1, DNAJC2, MEIS2, ORM2, RAD51D, PPARG, CDK6, HAND2-AS1, DPF3, DGKH, ST7-AS1, MKRN1, PLCXD1, HTRA1, FSCN1, CTDSP2, UBXN4, BASP1, ZDHHC24, PCBP1-AS1, KIF1C,
LOC153684, TTLL6, GNAL, LMX1A, ITGA11, EVX2, PTPN5, POM121L2, ACAP3, FOXK2, POLR2B, MINAR1, IFITM1, GOLGA7, BCAP29, TPRN, THAP7, NALF1, TOB2, SPIRE2, TEAD3, PFN1, MLST8, HEXIM2, PARP15,
RSRC1, ATP5ME, MSMB, GADD45B, MYO19, PPP1R1B, SPHK1, ZW10, TBC1D10A, UBE4B, IDE, SLC35B3, MYL9, USP46, DPY19L4, H1-7, CDK13, TTLL11, WWP2, ME3, ESRP1, CDC27, DOCK10, COXFA4L2, ZNF490,
TBCA, PIGW, FASTKD5, NECAP1, NID1, SNCB, TRIM11, TM2D2, KIAA0040, CRIP3, YPEL1, CPAMD8, OR1L8, CNTN4, APPL2, ZFTRAF1, BICDL2, USP32, ITGA2, CNDP2, RNF2, CCDC6, CACNA1H, MAPKBP1, IFT54,
IFNAR1, SAXO1, GABRA5, CDC16, FAM216A, ATRNL1, HTR2A, SNHG3, MIR4519, LINC01547, PPP3CC, PYGM, IGF1R, C7orf57, FBXL3, EFEMP1, HMGN3, ATP9B, ABCA17P, NPHP3, TBL1Y, SF3A3, ZNF280B, CHST3, UPP1,
SNORA7A, SLC16A1, SCAF4, WHAMMP3, UFSP1, KLLN, MATCAP1, LPAR3, ACP5, PRSS22, YTHDF2, TMED4, PDHA1, FAM110B, COPS7B, LAMB1, GIMAP8, PHTF1, HRK, PIP5K1B, XYLB, EBPL, SRSF12, AKAP7, PRKAG2,
EPCIP-AS1, PCDHAC1, MUC1, CAMLG, LOXL2, POP5, RASSF1, MAPRE2, UBE2QL1, VEGFB, MIR424, CLDN1, NMU, CDK16, CYP27A1, LRFN4, LOC149950, MINDY4, YBEY, STX5, LOC100507651, PRSS3, PCSK1, KIFBP, PDHB,
HAR1B, ARL10, CLK4, ARPC5, ANTXR1, PAN3-AS1, EAF1, NOS2, RAB11FIP5, SLC6A18, ZSCAN22, CCNP, HYAL3, POLR2H, ZNF570, FRMPD4, TRIM37, IKZF5, MORN4, DFFA, NSD1, SOX17, DRC3, CREG1, DNAH14,
FOXE3, CCDC85A, DPM3, TBXAS1, DHX35, SNX14, ADNP2, LINC00235, SNCA, PHPT1, GAPDHS, HES2, ZER1, RBM6, PLXNA3, RNF180, RPS10, NPHS1, NUP54, SLC25A29, QPCT, ACAA1, ZDHHC22, RNF13, GSTP1,
AGBL5, PIGT, APP, TRIM36, SLC29A4, CFAP43, SLC9B2, WDR86, AHCY, PPIC, RNPEP, REX1BD, ANKRD50, QTGAL, SLC38A3, D2HGDH, INTS14, B3GNT3, PGK1, SDC2, DBF4B, MIR4468, ADGRL4, SPATA6L, TUBB6,
DUSP18, DGAT1, MT1JP, DNM1L, MIR412, RPL39L, NKAPP1, ARRDC1-AS1, ZNF462, KCNJ3, SDCCAG8, CFAP276, PEX11A, KLHL33, PAX9, EXOSC5, NTNG1, GATA5, PPM1H, TACSTD2, HIPK3, PHOX2B, AKT2, LCN10, POLH,
SERTAD2, NUDT12, ATG2B, PAK1, DACT3, TRIM47, FFAR2, MIR4523, SPOCK2, C11ORF48, MIR18A, TPI1P2, MSRB3, TNFRSF10A, GPR143, PACSIN2, EOLA1, GREM1, FUCA1, DTX4, PLLP, ZEB1, EPHA5, SLC38A6, SPDL1,
FOXO1, SH3BGRL3, UTS2R, PCNT, TRAPPC6A, VKORC1, PLPPR4, XRCC3, MYOZ1, MLEC, CAVIN1, PTPRZ1, CTSG, MSX1, HPS3, TNFRSF10D, TSC1, TIMM17A, NFXL1, NPAS1, TEAD4, LPAR1, STIM2, MIR376C, ATP6V0A4,
BORCS5, TMEM150A, ZC3H12C, SRD5A2, TNPO1, RELN, GAA, ASH1L, CXorf58, GAS6, TMEM191A, ARFGAP3, ZNF280A, ADARB2-AS1, SLC15A1, ELOA3BP, MRNIP, NELFA, SLC22A2, YPEL5, CALM1, SLC30A1, DDAH2, SNORD36A, WDFY3-AS2,
DPM2, TRDMT1, TTLL10, KLF3, SRCIN1, CCDC137, TMEM213, RNF7, SNORD49A, HNRNPD, PLPBP, LLGL2, SLC6A5, FRMD8P1, SYNGR1, PNMA8B, TRPC5, TPR, CCKAR, ANAPC13, LINC00475, EFCC1, TCF21, MYO5C, PSMA4,
BAGE, HECTD1, SPEF2, FAAP100, LRRC4B, NSD3, SCGB2A1, SLC27A6, HMGA1P7, EDN3, MLXIP, CLN3, KRT9, ART3, PAX7, HOMEZ, ARID3A, CCDC28B, CAV1, MRM3, NTRK1, DGLUCY, SEC31A, CD276, MIR4754,
PLEKHB2, SLC2A11, MUSTN1, FGF10, CYP26A1, LINC00163, MROH6, ARL8B, ECRG4, GOLGA8A, ADGRG6, EEF1AKMT1, RNF39, DKK3, LINC00473, ARAP1, PTMS, NKAP, LIPT2, CACNA1B, MIR3185, ZBTB7C, COG2, MIR1324, ARID1A,
TUBA1B, NPNT, TOP2B, KLF8, NUDT15, EFNA5, FOXB2, TMEM202, PLXNA4, SNX8, MADCAM1, NKX2-4, LINC01551, NPRL2, KLF12, RNF32, BLVRA, MAD2L1, ALDOC, NKX2-2, NSMCE4A, ZBTB8B, MIR4792, CX3CR1, NR2C1,
SLC6A7, ZNF764, HCFC1, KPNB1, SETMAR, DAP, MRPL51, SH3GL2, CCDC127, METTL25B, TEKT3, PTGFR, MIR4441, EOMES, RFFL, ADAMTS14, DLX4, HOTTIP, BAZ2B, MIR4489, CPD, HMGN1, LTBP2, KCNK9, HNF1B,
REV3L, LUC7L3, TRAF4, BMPR2, KCNT2, PNMT, HMGB2, AK2, PPIF, SLC24A4, SH2B2, AGO2, PLAUR, NTNG2, MYH11, MFAP3, PRR15, ARFIP1, SSR1, RTCB, INSM1, STARD10, DALRD3, EXOC2, HBA1,
PCSK1N, RPPH1, GPBP1, MRPS7, CAMSAP2, USP39, MIR1272, ACO1, LCA5L, TMEM272, CDX1, SVOPL, MYF6, GPR88, EDC4, PSMB3, ZNF75A, GDAP1, CHN2, ANO5, ZNF503, NKAIN4, ACTL6B, UAP1L1, MLC1,
IGFBP7, ABCC4, LBX2, SCRT2, GPATCH11, RPP25, KSR2, ZNF415, CAV2, PTK7, NUP188, HOXD11, ZNF692, RP9P, PGD, B3GNT9, NCOR2, PDXDC2P-NPIPB14P, LRRC59, MIR10B, BAG3, EPM2A, MRS2, RFXAP, EIF4ENIF1,
ARHGEF25, NHEJ1, TCERG1L, PYCARD, KCND2, MIR3616, ASB13, KBTBD11, MRGPRX1, GMPPA, XPNPEP1, KDM5A, ZNF442, KIF18B, B3GAT2, LRCH1, TMED7, SP5, SLC25A40, A1BG, MRTFA, PMS1, C1orf35, GP5, FAM171B,
TMC7, MIR200C, MAGEL2, VWDE, PTGES2, WNT7A, FAABTP, PITPNC1, MELTF, HECTD3, CFAP20, HSPD1, PRAC2, ULBP2, STAT1, PRPS1L1, PPM1F, CNOT2, ATL2, HTR1B, MRPS26, METTL8, ADGRD1, CDH2, CNST,
PEPD, RASGRF1, ACTR5, OGFOD1, EIF2B4, SMIM43, NUDT11, GIN1, ADGRA2, VPS53, ATXN3, USP16, ZNF148, FAM163A, FAT4, DENND6B, VPS13D, CYB561D1, RFC3, PRR9, TIAM1, CEMP1, ADRA1A, THAP4, CDC14B,
MANSC1, AKT1S1, SLC25A30, DSP, PNKP, MLLT10P1, PDGFRA, PPRC1, SLC25A37, CHD3, TBK1, EPHA3, RSBN1L, SKP2, AJUBA, PDP2, RASA1, FBXO38, TRABD2A, OPRM1, LEMD1, MLH1, LGI3, TMEM88, HNRNPDL,
ELMOD1, ZNF135, MIR20A, SDHAF1, SPA17, NUP62CL, EHD1, H3C7, FNBP1, ECHDC1, OTOS, SLK, ARPC2, GABRA1, C10orf67, NES, NUP93, GNPDA2, SAMD1, CD55, ST7-OT4, HOXD8, TNFRSF18, LY6S-AS1, ADAM23,
C17orf58, FOSL1, PNPLA8, FOXL2, RASAL2, MRGBP, TMEM219, GALNT8, NHLRC1, NCAPH2, NYAP1, ARHGAP45, LCN2, NDUFB10, IRF1, GRIN1, SLC43A1, RAB31, COL24A1, ACP6, LRRC10B, TAF4B, ACVR2A, ABCF2, PTP4A2,
ADCYAP1R1, PKM, BMP6, EML5, CALM2, KIF2C, ATG5, NPFFR1, MPHOSPH8, RUBCN, CRELD1, NOLC1, TRIM72, THAP5, COX7A2L, SOX12, POLDIP3, YARS1, HAND2, DAPK1, PIGF, C16orf86, STARD3, VGLL2, ADIPOR2,
KIF19, EPHA6, SIX3, GPN2, AMMECR1, NMRAL1, CHMP1B, COL27A1, HTR1E, ALDH1A2, GPRC5A, METTL22, SCAMP4, CERS6, ST3GAL2, CAMK2D, UBQLN4, H2AC13, IL1RAPL1, ZNF750, EEF1A2, TDP2, UBXN2A, SF3B2, MTURN,
SLC39A6, KRT74, GNB4, SYNC, MIR376A2, TUBGCP4, NME6, TAF5L, LRRC3B, EDEM1, HOXB6, AOC4P, BMP4, THAP1, RUSC1, RILPL2, IL20, RAX, ZFP30, MIR1469, MAP7D1, PAQR4, MUC6, UIMC1, NANOS1,
MIR4298, KRTAP6-1, EFNB2, STK24, RASSF3, SSTR3, LMNB1, HDHD3, USP17L2, CFL1, CPNE5, WNT3A, COTL1, HPGD, ASCL4, THY1, SNX25, MIR301B, IGDCC3, MYOCD, LMTK1, P3H3, FOXL2NB, RIPK3, ING1,
NAA35, DLEC1, SLC6A17, STMP1, CLIP2, AFAP1L2, NUTF2, ABHD14B, CCR1, PSD, GNA13, MTOR, BET1L, SHISA2, S1PR2, TMEM130, ARPC1B, MSTO2P, CRB2, MIR4258, C10orf53, ACTR2, CSTB, SPATC1L, QTMAN,
EMC1, LOC100130899, BRWD1, BEX2, CIC, KLHL29, TENT4B, THAP11, USP36, PIAS1, FAXC, HNRNPLL, RTN2, EML1, USP12, TUT1, FGF14, CPE, PHETA1, CXCL5, TPRA1, RFX3, TECPR2, CACNA1A, ENDOG,
MPST, FEZF1, NADK2, GLRX2, SOCS4, PFKFB3, SSRP1, PRKCG, DYRK2, ESPNP, SOX1, AFDN-DT, THRA, PHF24, CDCA3, INVS, ARRDC4, NF1, SCARF2, SMYD3, ALG11, SELENOV, MAP3K15, CYP26B1, MMAA,
HOXB8, UNC13A, ANKRD6, JPH1, ATN1, HMGCS1, GARIN1A, FOXJ1, RBBP6, HOXA6, NAA80, C1orf53, VEGFC, FOXQ1, PMM1, TENM4, DDX31, RHOF, PATZ1, ADAM22, HEPN1, FARSA, STXBP1, NR1D1, KLHL1,
PIK3R5, VSNL1, HOXA1, TLX2, CD164, SLC6A3, FLJ36000, CCT6A, UBOX5, PTPRK, SOST, TRMT6, SPART-AS1, TMEM267, TEP1, TMEM134, DEGS1, NAGPA, OTP, TAC1, F11R, TM2D3, SNHG32, F10, GABPB1-IT1,
PHYH, CCT8, PITX2, JUN, MIR3928, TMEM233, NTSR2, CTU1, FUCA2, CALR, IBA57, RSBN1, CRACR2B, IL17C, REXO2, APH1B, BAIAP2L1, LINC01011, ALS2CL, FGFR4, TMOD1, ATRAID, RHBDL3, ITGA3, TCTA,
PCGF5, ST3GAL1, FBXO41, URB1-DT, SDHD, PPDPF, APBB3, MITD1, ABLIM2, OR2S2, CSF2RA, IMPA2, AGTRAP, PCNX4, ZNF420, PARD3B, STK10, NDFIP1, ATM, ISM2, TMEM45B, KCNJ2, RTBDN, DAGLB, CCDC107,
PLD1, MSI1, HBA2, C3orf70, ASCL2, GTPBP4, B3GNT2, SCRG1, TMSB15A, ZNF287, SYT3, EPHA7, UBE2K, SRP54, LGR6, PRSS35, RANBP9, PAM, TSC22D1, DCAF5, GAB3, IL10RA, OSBPL5, CD5, E2F6,
ZNF621, LCA5, GTPBP10, SAMD12-AS1, NKX2-3, PRR19, HLX, NEURL1, CCDC181, GPR26, SCP2, ZNF329, TMCO4, RESP18, CARHSP1, C9orf85, MOB3C, TEX19, SAMD12, ABHD16B, MMACHC, C4orf36, SCCPDH, AK4, NR4A2,
FDPS, LIN37, GIPC3, PLA2G1B, SHC2, FAS-AS1, DOC2B, REL, MZT1, ZFTA, PALM2AKAP2, ZFP69B, RNASE4, CBFA2T3, REEP2, GPR12, PLIN1, ENOPH1, MIR4684, MAP3K11, IDS, PIAS4, PDE4A, MIR92A1, FRAS1,
KBTBD2, ACADSB, RUVBL2, ADAMTS9, NUDT2, HAS2, SLC16A2, STX16, C7orf25, ZNF595, RNF186, FSD1L, HDAC2, DUOXA1, CLDN23, REEP3, MEIOC, ESYT3, SOWAHD, DSC3, LGALS3, ASGR2, GLIS3, MBNL1, NOL7,
GNB1L, BRAP, SLIT2, KIF21B, EXD1, TRIM29, NANP, PARP8, POFUT3, TACR1, ZNF252P, WDR59, COMP, TRMT10B, TRPM6, SLAIN1, ATG9A, SASH1, CLDN25, METRNL, LINC00244, STARD13, NPHS2, PARD6B, MCM7,
CAMK1D, ROBO2, TNRC6B, MAGI2, ASAH1, ANKRD30BL, GALNT11, LSM7, IL15, DOLK, ZDHHC15, MIR212, LINC02389, TOM1L2, COP1, POLR3D, LPXN, JAK2, YTHDF1, DRD2, L3MBTL3, ASB9P1, CSRP1, P4HA3, CYP2U1,
LRRC8B, ATP5MJ, EEF1D, ANAPC5, BSPRY, ETV1, EXO1, TAF1D, ADAM9, LOC339529, TMEM242, MIR4692, CBLN1, DNM3, GABRA2, TRIP4, NME7, CFAP300, PARD6G, SMYD5, PRKCZ, CYB5A, RTL5, THEM6, YY1AP1,
DBIL5P, RAB28, POLR2G, SLC20A2, TCOF1, MIR17, PLA2G12A, MDFI, RBM38, ARHGEF3, LARP1B, CKAP5, PLK3, CDS1, TRIM25, PIEZO1, GRK3, ARMC2, CDC42, ACR, TSHZ2, PRPF40B, NRF1, LTAP1, HABP4,
ADRA1B, EXOSC6, BAGE2, RPS5, AARD, MAP2K7, CALB1, PIP4K2C, NR2F1, UTP18, TUBB2B, KCNAB2, TSR3, RBMXL1, LGR5, SIX6, ELAPOR2, CENPV, MTA3, LATS2, GABPB1, LRRC4C, DNPH1, EML4, LACC1,
CNOT9, CYRIA, FAM43A, SERTAD1, TRIM3, GNG10, DYNC2H1, FBN1, MGAT3, FGF6, POLR2D, PTPRF, POLD2, SHISAL2B, GORASP1, BMAL1, NCAPG, TBX20, TOP6BL, LOC730101, NF2, DSC2, RPL27, CDH23, RNPS1,
SLC2A5, LOC100506585, MARK2, KLHL21, FZD4, METAP1D, DTD1, GLI4, F13A1, CD300A, FCHSD2, LHFPL7, FHIP1A, DDX60L, RUNX1-IT1, LRRFIP1, RAB6D, SLC4A5, GGNBP2, MSRA, DDHD2, SETBP1, UNC5C, IRGC, SNX5,
MYCN, MACROH2A1, MSH2, NPW, NCAPG2, MIR3189, MIR203B, RBBP8NL, DTYMK, SMIM3, MIR153-1, SNX10, TLCD1, CLXN, TMEM170A, FANCF, SLC13A5, IFT46, THSD7A, NPPC, MLLT3, NOTO, C22orf46P, METRN, TKFC,
DLL1, ATL1, NUDT8, SPEN-AS1, ZNF778, FAM81A, TTC21A, NLGN1, H2AC4, ETNK1, TFAP2A, IPO4, BRME1, FAM149A, APMAP, MMP24, TMOD2, KCTD20, SOX2, PGM5P2, BSN-DT, MIR1908, CRX, NKAIN1, DGKI,
C1QL1, NISCH, NRON, AHI1-DT, SLC27A2, SDHAF3, CCDC85B, HLF, ENOSF1, CEP70, CD34, SEC24B-AS1, CLSPN, TFAP4, TRAPPC1, THAP9, URB2, CAVIN3, SLC6A1, FNDC1, JAK1, INPP5A, LRRC36, RNF175, MIR4683,
ZCCHC2, A4GALT, MAT2A, TPD52L2, HNRNPH1, RRM2, FAM169A, TREX1, TRIM6-TRIM34, ZNF169, LRRC14, PLEC, CDC37, TXNDC15, MIR3177, PPP3CA-DT, LCORL, COL4A1, NUMB, OSGEP, TAOK1, ZC3H7B, SH3BP2, KCNE3, SACK1A,
EYA2, AGAP11, DDX49, MPZL2, LOC440600, MRPL30, DLG3, N4BP2L1, ATP2C2, ACSL3, SHISA9, MIR600, TNFSF15, IL20RA, FAR1, SEC63, SNAI2, MIR3665, SLC4A3, GON7, TNFRSF10C, JMJD1C, IGFBP1, POLR2J4, RILP,
PLAA, NRXN2, ATP12A, SPOCK1, SCD5, TCEA1, ZBTB10, AFG2B, STRIP2, DGCR6L, OR5A1, HERC4, ATF2, CNGA3, PTEN, HELZ, SLC6A9, ERBIN, LUZP2, KCNS1, LRRC2, BEGAIN, PEBP1, KARS1, UBASH3B,
TAF8, CXCR3, TRIM46, SPCS3, IREB2, CHRM1, THSD1P1, RNF224, CA4, GGA1, GAL3ST1, TMEM245, SRPK2, PAK6-AS1, TAFA3, HNRNPA1L2, PRRG4, FCRL6, TNFRSF21, TPD52, MIR4632, ITGB1BP1, CERS1, CSF2RB, LOC284798,
ELOF1, OPRD1, NME1-NME2, HNRNPU, KCNN1, POU3F1, LSM14B, LYPLAL1, MIMS1, POLL, MMP11, SSTR4, COQ2, ATP6V1C2, KANSL1L, MCUR1, SLC16A14, TMEM132E, AGPAT3, CAMKV, ACY1, DRG1, SFXN4, HSD52, B3GALT5-AS1,
RRP12, DNAAF11, ARLN, MIR34A, EEF1AKMT3, RCAN1, ULK2, NCLN, TRADD, RNH1, PPM1M, ASH2L, TCP11L1, LOC100128076, PCDHGA5, CNN3, DTNA, LOH12CR2, POLR1B, RBM4B, RHEB, HOXB3, CRMA, EPN3, SLC20A1,
TSLIG3C, G0S2, LEKR1, KCND3, RHBDD3, GAD2, SVIL, APLF, RBM12, PHB2, NIPAL4, FRMD6-AS1, FBN3, MEOX2, TACR3, HSP90AB1, POLR1E, MRC2, PLEKHJ1, SERPINI1, GYS1, MIR137, KLHL2, TIMM50, MLPH,
STK33, MIR3684, DBP, ZNF544, KCNA4, UEVLD, ERICH5, NHSL1-AS1, CCDC142, XPO1, NACC2, MMGT1, SENP1, PIN4, MT1DP, NAPRT, DNAJC25-GNG10, IL16, FBXO34, COQ4, HDAC5, STYXL1, RETREG2, ZBP1, MIPEP,
AP1B1P1, METTL6, ADCY2, SOX3, UBTD1, ANKRD37, PSMD3, DSCC1, CRTAP, TRAPPC5, CA2, CADPS2, GALE, TTC31, ADORA2B, CLVS1, HOXB7, NECTIN3, TOMM6, SNCAIP, BACE2, BLTP3A, HOXD4, RPL18A, NODAL,
CIMIP1, HIVEP3, KRT42P, LOC648987, MX2, TMOD3, HMX1, DTX3L, NT5C3A, RTKN, PPP1R9B, SLITRK1, DYNLL2, DCAF12, ST14, LOC146513, GPATCH2, BAGE3, CD109, PGAP1, CORO1C, APPBP2, LCLAT1, PRMT1, SCARNA17,
THEMIS2, ZNF32, ST20-AS1, LOC389765, CTSV, PXYLP1, KCNH4, MCM3AP-AS1, ZNF74, ELL2, ZBTB42, GIPR, NTN1, SUPT16H, ADAM17, NIPAL2, MACROD1, SERPINE3, ARF3, DLGAP1, OXLD1, ABCA1, DESI2, ROR2, ZNF571,
GAL, NPHP3-AS1, TRMT11, CCR5, WDR45B, ZNF799, PRPF38A, MIR330, IDI1, TAS1R1, SLCO4A1, RBFOX3, TCEAL9, TRAPPC11, GHSR, FGF13, SON, STRA13, RAB15, UBE2D1, KDM6B, BIRC5, TMEM235, ZNF500, VPS36,
EGR4, GPSM2, INCA1, BRSK1, CCN3, KLHL35, PUM1, CAPN1, SNORD48, FBXO32, MIR3618, PHLDA3, MELTF-AS1, KRT14, FHL1, HIP1, PIGV, MAN1A2, POP7, CNPY3, LRBA, HOXA10-HOXA9, GRK2, MRPL44, FAM43B,
SLC35F3, PRRG1, TYK2, RPS24, FAM110D, ARHGDIA, VGLL4, IRF2BPL, TSPO, EMC9, DCAF13, LYSMD2, GLT1D1, TUSC2, SLC47A1, FZD10, FLVCR1, BRINP1, ZNF224, AZI2, PEAR1, ST6GALNAC4, NEXMIF, ZNF41, SPATA18,
DLX1, CATSPERZ, CPNE1, PRR14, ERO1A, CNTD1, H6PD, MME, MAP2K5, ULBP1, SS18L1, RNF32-DT, SNORD1C, INTS4, BIRC6, GANC, TMC2, C1orf50, IGF2R, CZIB, CBLN4, ARHGAP10, PALS1, ACVR1C, ESYT2,
VWC2, RASD2, FNDC3B, EIF4E, FOXN4, MIR92B, RPS6KA2, MIR199B, ACTA1, COL20A1, DHDDS, HOXA7, ANKRD46, POLR1G, CDH13, TMEM54, TMEM97, FGFR3, CEP43, GOLGA5, SNORA84, ZNF584, CBX6, DCLK2, SMAD9,
PARD6A, SPTSSA, SBF1, GSE1, NELFB, MIF, HOXA13, VIPR2, ZNF436, ALS2, FADD, JPH3, ZNF718, XPO5, SNRPE, BCAR3, HIF1A, EGLN3, ARHGEF16, TRPM7, PRP4K, OXGR1, GIT1, RFK, SEC24B,
GPRC5B, CCDC178, MRTFB, CADM4, DYNC1H1, TXNDC9, FANK1, SUN1, APOBR, NFATC1, IL17RB, TNKS2, C1QTNF1, LAD1, GLIPR1L1, AGAP1, TSNARE1, NDUFAF3, P2RY1, DLGAP4, NAT14, MYL2, TSHR, ANAPC10, TLR9,
NDFIP2, S100A16, SLC25A32, CTXN1, ZNF821, CDK5RAP1, UNC45A, PYGO2, DPEP3, IZUMO4, ZNF667, PXMP4, PDK1, LOC643339, UBAP1, KANK3, THAP2, CCDC57, TWIST2, ESRRG, WRNIP1, CPXM1, TRAPPC10, GDI1, SPHKAP,
YME1L1, RRAD, ENKUR, CCDC116, SSH3, RNPEPL1, CNTROB, MIR675, ASPNAT, DMKN, PKD2, RMI1, ATXN7L3, ST20-MTHFS, TRIM7, ANKRD13B, MAPK1, GDNF, RARB, PREX2, MIR1913, MRGPRD, CABLES1, SELENOM, EEF2K,
GEMIN8P4, MCHR2, CALN1, NTHL1, GFPT1, KIAA0586, NEK3, CACNG4, DYNLT1, DGCR5, LAPTM4B, TFAP2B, SOX8, TRPA1, PLCXD2, GINS3, ELP2, IL7, SUSD3, OR2Z1, SHOX, COPE, AP2S1, PFN4, SLC22A17,
WASF1, CCNE2, COL8A1, SETD3, PPM1N, KCNG1, SHC3, BHLHE22, C15orf40, MIR4520-2, GSX1, CACNG6, SPIN1, GLOD4, OAS3, DLGAP5, MEMO1, GABRD, PAFAH1B2, ELOVL4, MIR142, NXT1, DAZAP2, CTRB2, MAPK8IP3,
DNASE1L2, SAMD4A, ANKK1, CFAP97D1, CYP1B1, HBP1, HS3ST1, TOB1, RBPJ, RARG, ETV4, ZNF668, COQ10A, SIX4, MEFV, C5orf24, DEFB118, BANF1, EBAG9, SMAD6, KCNC4, ABHD6, LAMC2, CDK19, USP3,
TRHDE, SLC25A12, MIR9-1HG, NUFIP2, TRPM2, CCNI2, SLC15A3, SEMA7A, JOSD2, DHRS3, MIR381, SLC38A8, ADRB3, SYNJ1, ZFP36L2, MAP9, CCSER1, FLJ45079, SDC3, MAZ, GARIN5A, FBXW8, CALCA, DDX1, TTC38,
ECT2L, SLC4A10, CCDC8, ENPP4, BMAL2, FREM2, ZNF219, ZMYND11, CR1L, KCNB2, PPARA, ACAD11, EIF3J, NIPAL3, CLIC6, PPP4R4, OVOL2, IFFO1, ZNF655, TTPA, ENTPD2, UBFD1, MTFR2, ZBTB44, MTDH,
LOC374443, HERC5, MIR4257, ZNF410, LRRK1, HAUS8, MAP4K5, ETNK2, MAN2A2, BHLHA15, DGCR2, OTUD5, MED27, MYO5A, COA8, LRRC56, ETNPPL, PRKAR2B, SAMD15, SLC7A1, MOS, HPD, FRS3, DIS3L2, MIR210HG,
RGS2, ACOX1, ABCA5, WDR13, TTC28, MIR3622A, CCDC122, RELA, ERRFI1, DNPEP, MYOM2, ELFN2, KGD4, ZDHHC21, TOMM5, IDH3A, VOPP1, PYGL, POLD4, HMGCR, FBXO36, KLHDC7A, ARHGAP36, MROH8, LGI1,
TMEM260, SIK1, WDFY4, ZNRF2P2, LINC02716, CREG2, RGS22, ECE2, ABLIM3, EIF2S1, DYNLRB2, SENP7, WASHC5, TMX1, TRIM52, HCK, BMS1, PNPLA2, FBP1, ZNRF2, SYNDIG1, PROS1, EN1, CTBP1-DT, CDK7,
CNPY2, PORCN, HRH3, MIR1-1HG, BTF3, EPHX1, ZNF3, KDR, RNF43, NCAM1, EIF2A, CBX4, OSBPL1A, ACTN3, PCDHB1, TMEM144, LOC284023, C3orf62, RPL10, XYLT1, ENTPD8, ARL4A, FBLN5, CDC42EP3, TPGS2,
CD1C, IGF2BP1, UNCX, LRRC42, RIOK1, BICD2, NR1D2, VTA1, HOXC4, ANKZF1, MRGPRG, CHKB-CPT1B, SEMA4A, H2BC1, FGF3, MYEF2, MIR4634, TTBK2, ZNF10, C1orf21, GAK, FAM177B, ENO1, WDR90, RAB11FIP3,
GNGT2, UNC80, KRTCAP2, TUBA4B, ABCG4, KHDRBS3, SPRY2, TMEM9B, KDSR, TSPAN15, RAET1L, FAH, IRX3, SUN2, CHRNB4, RERG, SEMA6A, SOAT1, PTGES, ZNF367, ANXA2R, NCOA2, LMAN1L, RBPJL, SESN3,
KLHL18, SSX2IP, RWDD2A, TIGD5, SPAG1, TCF25, RIN3, LPP-AS2, RAB6A, BHLHE41, SDR16C5, KLF1, SRSF1, SRCAP, EFS, CFAP418, ADSS2, NABP2, TMED5, MAP3K12, DPY19L2P3, ASMT, FKBP10, ZNF663P, SLC2A8,
MSGN1, GNB5, SF3B1, DCXR, GINS2, TMPPE, ASIC2, NFKB2, RP1L1, PAIP2, FKBP14, HGS, C11orf87, CHSY1, TMBIM4, KIF1A, SEZ6L2, TERT, ATP10A, NOTCH3, LETM2, PMPCA, ZNF483, OTX2, PPM1L,
TMEM196, KNDC1, TMEM127, RERE, SEC61A1, EMX1, IDUA, TP53BP1, GPR157, AMOTL2, DOCK11, PSMA2, TEX10, THAP7-AS1, CDHR3, RASL11A, RND2, RAB4A, MAML3, AHR, HECA, MIR503, HTR3A, KRTAP12-4, BCCIP,
SSBP1, ZFAT, POMC, LOC100499489, POLE3, ADAMTS19, RNF157, ZNF555, CRYBG1, NECAB3, SACK1E, KLHL25, KYAT1, RFTN1, RNFT1, TOX, MT2A, STK3, TDP1, ATXN2L, UBAC1, XPC, SCG3, RHBDL1, MICOS10,
OLIG2, NEIL1, SYPL1, SSPOP, CFAP299, EIF2B5, POU6F2, OTOP2, ZNF843, OLA1, VPS13C, PPP3CA, MIR200A, HMX3, MIR196B, C4orf33, NOXO1, KIF14, THSD1, WDR54, IFT122, TMEM168, CTNNA2, ACADM, ARPC5L,
KCTD11, HDAC10, UQCC5, DHRS12, MAN1C1, PHC3, CA14, SGIP1, DACT1, CDC42SE1, PYDC1, BCL2L11, FBXL6, BTN3A3, PLEKHA1, SPSB1, CCDC148, DGCR8, ILDR2, S100A10, ST6GAL1, PLK2, COBL, CROCCP2, PDE9A,
NHSL2, GLT8D2, STBD1, LOC284080, UBE2E1, PTGS2, RTN4RL1, TMEM215, ATP11B, HOXD12, FKBP5, ATP1B2, SEMA3A, RUFY2, ECI1, COBLL1, GTF3C2, GNAS-AS1, BSG, CHAD, NECTIN2, KIF17, SMIM11, CDX2, CDNF,
TUBB2A, DBF4, SLC10A3, PCM1, MMP15, YWHAZ, DNAH3, ARID5A, CFAP74, DRAM2, UBL4A, MUM1, DHCR7, SLC71A1, ATP4A, TPK1, ITGB4, COL25A1, LOC284379, CD83, PSMG4, MCM8, KMT2D, POGZ, C2CD5,
FASTKD1, CRTC1, AEN, ZBED11, COX5B, POLR2F, TPRX1, VPS4B, DMC1, CEPT1, DOCK7, PREX1, CRKL, SAPCD2, GBX2, RBP1, GEMIN2, DOCK8-AS1, RNF166, ANGPTL4, PPP1R36, BSCL2, APPL1, ZSWIM8, NSMCE2,
SLC66A1LP, WIF1, KCNH3, TK1, ARHGEF26-AS1, PPIH, ATXN10, CDKN2D, DISP3, FAM8A1, XRCC2, TTLL4, LOC100129620, MIPOL1, FMO1, RESF1, MYL12B, ST3GAL4, CETN3, SOS1, KIAA0825, ALKBH4, MYO1D, GFRA3, NDUFA12,
PCDHGC4, PRPSAP2, NKAIN3, CBX5, SRSF2, SEMA5A, DCAF16, MEGF8, DENND1B, INPP5F, FNDC5, LOC100289230, STAC2, DAB2, SLITRK3, SERPIND1, SALL1, MYO1F, APCDD1, ANXA2, MIDEAS, SLC51A, SNORA3A, PTCH2, ABHD17B,
SPATA2L, LARS1, ZNF136, NALF2, GSPT1, IFT20, PRTG, LOC389247, PPP1R13L, PPAT, ABHD13, MRPL40, ANKHD1, MACROD2, GGACT, SYNE3, TAS1R3, MIR425, EIF3K, AFDN, NDUFB2, SYPL2, JHY, FKTN, CH25H,
ABI3, ERC2, RHOA, PEA15, IGFBP2, QSER1, EIF1AD, SOWAHC, RCBTB2, CMAS, CABP1, CTNND2, RNF130, PTRH2, ANKRD63, LYPLA1, MIR9-1, PHOSPHO1, SIK3, ANP32E, CLCN3, CSNK1A1L, PRC1, CD2BP2, CAPN9

Link: http://www.ncbi.nlm.nih.gov/gene/23512
